Intermittent episodes of respiratory insufficiency due to muscle weakness
Homo sapiens, Human Phenotype Ontology gene annotations

Identifier: HP:0004889
Parent terms: is a Respiratory insufficiency due to muscle weakness

Genes with this phenotype in their diseases (4):
- CHRNA1 (cholinergic receptor nicotinic alpha 1 subunit): myasthenic syndrome, congenital, 1A, slow-channel (OMIM:601462)
- MYH7 (myosin heavy chain 7): Classic multiminicore myopathy (ORPHA:324604, frequent)
- SELENON (selenoprotein N): Classic multiminicore myopathy (ORPHA:324604, frequent)
- TTN (titin): Classic multiminicore myopathy (ORPHA:324604, frequent)
